microRNA set: RP4-776F14.3
Species: Homo sapiens
Database: miEAA, NPInter mature

microRNAs (1):
hsa-miR-106a-3p
